ZFHX4 (zinc finger homeobox 4)
Homo sapiens, ChEA3 tissue library, hematopoietic

Content: genes co-expressed with the factor in samples of this tissue

Co-expressed genes (300):
ASTN1, OR11N1P, OR2BH1P, RP11-441A11.1, RP4-551E13.2, RP11-157E21.3, RP11-776A13.4, PTCD2P2, KCTD9P6, GLYATL3, RP11-10A2.1, AC012497.2, MTND6P13, AC005033.6, RPL32P35, MTCYBP9, DSCAM, GNAT3, SIAH1P1, POTEB3, ADAM3A, TRAV2, IVL, RP11-788M5.3, PAGE3,
ZSCAN5DP, KCNIP4, AC008694.3, RGMA, WDR64, POTEB2, GARIN3, RP11-113A11.3, VN1R71P, ATP5F1EP1, SPATA31A7, RP11-157L3.10, RP11-318I4.2, CBLL2, OR4Q2, UBE2U, CDX4, CYP11A1, RP11-266L9.4, PCDHB18P, RP5-947P14.2, ENO3, IGKV3OR2-5, OR14I1, POTEB,
FAF2P1, KCNH5, SEPHS1, UOX, POTEC, AC062016.1, RBBP4P5, PTP4A1P6, OR4C5, AZU1P1, TXNDC2, SLC52A3, RP1-188K17.2, EMP2, MGAT4D, RP13-619I2.2, RP11-1134I14.2, PCNPP3, AC010091.1, TECTB, PAPPA, UNC80, ADAMTSL2, TMEM178B, ELAVL2,
TATDN2P3, TPD52L1, SLC22A25, RPL14P5, COLEC12, AL023806.1, AC009474.1, MMP27, RP11-400K9.2, TUBBP6, DEPDC1B, TEN1-CDK3, BORCS8, CYB5R4, FBXO15, HMGCLL1, GABRP, FGA, NCKAP1, COPS7B, MAP3K15, STOML1, BLOC1S5, MYORG, KCTD9,
NEK10, ADAMTSL3, OR4C45, FAM216A, SEMA5A, TTC6, AP3B2, CLDN10, TYRO3, PDE6A, EPHA5, AC079753.4, FOXP1, DPYS, RP11-402P6.15, RP11-340C20.3, LDHAP1, SYTL2, AP001425.14, AKAP3, RP13-577H12.3, AP000867.14, PMP2, B4GALT4, RP11-294O2.1,
MTND1P31, RP11-165D20.1, RP11-698E18.1, BTF3L4P4, RP11-46D6.5, RP11-49G2.4, RP11-119H12.3, HOXD11, RCC2P1, OR4C10P, TNFRSF19, TMEM65, DUXAP11, SLC27A1, SLC7A14, AP006288.1, AC013439.4, KCNG1, OR8D2, FAM228B, AC013262.1, RP11-366M4.18, MTCO3P44, NEK4P2, NAB1,
MTND4LP20, AC093084.1, RP13-77O11.12, RP11-402P6.9, LARP7P4, ACTRT2, VN1R28P, IGLJ5, TPI1P3, RP11-448K10.1, KLK8, KRTAP10-13P, ITPRID1, RP11-753C18.8, EPHX4, DIS3L2, RP11-638O6.1, RBM22P13, RP11-402P6.5, CCDC172, OR5BN2P, VGLL3, FILIP1L, NR1I3, RPS28P1,
ACVRL1, CHRNA5, GINS3, RP11-167N4.5, RP3-406C18.2, PLEKHH2, MTND3P5, RP11-710E1.1, RP11-322E11.1, FRK, TRIM41, ZNF471, SCD5, RP11-104C4.2, RBMXP2, RP11-402P6.13, TMPRSS15, RP11-338O1.3, DMBX1, NDUFB9P1, ARL5AP3, POU5F1P7, LINC02914, MC3R, KIAA1328,
RPS6KA6, HOXD8, SPATA31C1, RP11-722G7.1, RYR2, AOX1, KIF1C, DAZAP2P1, PTDSS2, PTCH1, TAC1, AMD1P4, SRIP2, PDLIM1P1, RP11-322L17.1, CDADC1, RARB, RP1-249C1.1, AC073065.3, ANTXR1, GPD1L, MIPOL1, OR4K3, EIF3J, TTBK1,
AC007875.2, CEP112, TUBBP5, RP11-41L14.1, MTCO3P31, RP11-408E5.4, ELOA3DP, RP11-640I15.2, CCDC140, CIBAR2, ZNF674, PCDH18, TCTN1, CDKL5, HOXD9, RP11-511B7.1, GREM1, DLGAP2, RPL36AP39, RP11-101E5.7, CFAP107, CEACAM16, CCDC30, ANK2, AOPEP,
INSRR, HOXD3, AC104389.31, PIF1, RP11-123J14.1, HKDC1, PTPN14, ZNF736P2Y, TMEM52B, LDLRAD3, TPM1, DUOX2, RP11-268G12.2, APLP1, DDR2, ADGRF5P2, PDE4DIP, CFAP69, ARL10, SKINT1L, MYO1B, SEPTIN14, TRAV36DV7, RP11-718B12.1, RPAP2,
KCNJ11, TRIM4, RP13-643D4.1, KCTD16, MYO10, RPSAP48, RP11-136C24.3, ZNF705D, RP11-124L9.2, ABCA8, AC016712.1, ZNF682, PCBP3, ZNF670-ZNF695, KIF6, INO80C, TRPM6, PNLIPRP1, GGT5, RGMB, CATIP, FTLP19, CHST12, NALCN, LRRTM1
